Chronic idiopathic pulmonary fibrosis
Homo sapiens, DisGeNET, all sources

UMLS: C3812396
Class: Disease or Syndrome

Score below 0.1, mostly text-mined (11):
COL4A5 CBLIF IFNG IL4 CXCL8 CXCR1 CXCR2 KRT8 TGFB1 SLC2A10 KRT8P3
